Organism: Homo sapiens
Source: Harmonizome dataset GeneRIF Biological Term Annotations
Set type: biological term
Association: gene-biological term associations from literature-supported statements describing functions of genes
Measurement: association by literature curation

Genes (109):
ABL2, AGER, ARPC4, ATG16L1, B3GAT1, BAD, BAK1, BCL2, CAMP, CASP1, CCL15, CCL2, CD14, CD207, CD209, CD274, CD4, CD40, CD40LG, CD86, CISH, CLEC7A, CXCL10, CXCL8, CXCL9,
DEFB4A, EPX, ERBB2, FCGR1A, FLOT1, GNLY, HLA-A, HLA-B, HLA-DRB1, HLA-E, HMGB1, ICAM1, IFNA1, IFNG, IFNGR1, IL10, IL10RA, IL12B, IL12RB1, IL12RB2, IL17A, IL18, IL22, IL23R, IL27,
IL4, IL6, IRF1, IRGM, ITGA5, ITGAL, ITGB1, KRT10, LCN2, LRRK2, MAF, MAP2K2, MCL1, MICA, MIR125B1, MIR125B2, MIR146A, MIR155, MMP1, MMP9, MRC1, NCR1, NLRP3, NOD2, NR2C2,
NT5E, PDCD1, PDCD1LG2, PHGDH, PIK3C3, PLIN1, PLIN2, PPARG, PTGS2, PYCARD, RAF1, REXO2, RIPK2, SERPINB9, SFTPD, SH2D1A, SLAMF1, SLC11A1, SLC30A8, SLPI, SOCS1, SQSTM1, SRC, STAT3, SYK,
TKT, TLR1, TLR2, TLR4, TLR6, TNF, TRD, VDR, VPS33B

Gene list: mycobacterium
